Gene set: Congenital Hallux Valgus
Species: Homo sapiens
Database: Harmonizome dataset DisGeNET Gene-Disease Associations
Link: https://www.disgenet.org/browser/0/1/0/C0265656
Set type: disease
Association: gene-disease associations curated from genetic association studies
Measurement: genetic association by data aggregation from genome-wide association and other genetic association studies

Genes (13):
ACVR1 AMH CBLIF CHRM3 DMRTA1 GZMM ROM1 SLC40A1 TMEM201 TNF TPSG1 TSPO VDR
